# N-acetylneuraminate lyase activity

Organism: Xenopus tropicalis
Source: Gene Ontology annotations
Aspect: molecular function
Evidence codes: IBA biological aspect of ancestor; IEA electronic annotation; ISS sequence or structural similarity

Catalysis of the reaction: N-acetylneuraminate = N-acetyl-D-mannosamine + pyruvate.

Genes annotated directly (1):
- npl (N-acetylneuraminate pyruvate lyase (dihydrodipicolinate synthase)): enables, IEA; ISS; IBA

Identifier: GO:0008747
Parent terms: is a oxo-acid-lyase activity
